Organism: Homo sapiens
Source: DisGeNET, all sources
Class: Disease or Syndrome

Score below 0.1, mostly text-mined (10):
- HLA-DPB1 (major histocompatibility complex, class II, DP beta 1)
- HLA-DQA1 (major histocompatibility complex, class II, DQ alpha 1)
- HLA-DRB1 (major histocompatibility complex, class II, DR beta 1)
- RBM45 (RNA binding motif protein 45)
- CCR5 (C-C motif chemokine receptor 5)
- HLA-B (major histocompatibility complex, class I, B)
- HLA-DPA1 (major histocompatibility complex, class II, DP alpha 1)
- HLA-DRB3 (major histocompatibility complex, class II, DR beta 3)
- HLA-DRB4 (major histocompatibility complex, class II, DR beta 4)
- NDEL1 (nudE neurodevelopment protein 1 like 1)

Disease: Pauciarticular juvenile rheumatoid arthritis
UMLS: C0157917
